Curated Gene Ontology annotations of one organism
Evidence codes: ISS sequence or structural similarity

4-alpha-D-(1->4)-alpha-D-glucanotrehalose trehalohydrolase activity (molecular function, GO:0033942)
- treZ (Malto-oligosyltrehalose trehalohydrolase): enables, ISS

Organism: Brevibacterium helvolum
